Gene set: Mesothelial cell - Heart
Species: Homo sapiens
Database: Enrichr library HuBMAP ASCTplusB augmented 2022
Set type: marker genes of a cell type
Resource: https://hubmapconsortium.github.io/ccf-asct-reporter/

Genes (104):
- ACTB (actin beta)
- ACTG1 (actin gamma 1)
- ACTR2 (actin related protein 2)
- ALDH18A1 (aldehyde dehydrogenase 18 family member A1)
- ANXA2 (annexin A2)
- ANXA5 (annexin A5)
- ARCN1 (archain 1 coat protein complex I subunit delta)
- ARF3 (ARF GTPase 3)
- BZW1 (basic leucine zipper and W2 domains 1)
- CALM3 (calmodulin 3)
- CALR (calreticulin)
- CANT1 (calcium activated nucleotidase 1)
- CAP1 (cyclase associated actin cytoskeleton regulatory protein 1)
- CAPN1 (calpain 1)
- CAPN2 (calpain 2)
- CAVIN1 (caveolae associated protein 1)
- CCT5 (chaperonin containing TCP1 subunit 5)
- CCT6A (chaperonin containing TCP1 subunit 6A)
- CDK2AP1 (cyclin dependent kinase 2 associated protein 1)
- CFL1 (cofilin 1)
- CKAP4 (cytoskeleton associated protein 4)
- CLIC1 (CLIC family member 1)
- CLSTN1 (calsyntenin 1)
- COLGALT1 (collagen beta(1-O)galactosyltransferase 1)
- COPG1 (coat protein complex I subunit gamma 1)
- DDOST (dolichyl-diphosphooligosaccharide--protein glycosyltransferase non-catalytic subunit)
- ECE1 (endothelin converting enzyme 1)
- EIF4H (eukaryotic translation initiation factor 4H)
- ESYT1 (extended synaptotagmin 1)
- GALNT2 (polypeptide N-acetylgalactosaminyltransferase 2)
- GANAB (glucosidase II alpha subunit)
- GNB1 (G protein subunit beta 1)
- GTF2F1 (general transcription factor IIF subunit 1)
- HNRNPA1 (heterogeneous nuclear ribonucleoprotein A1)
- HNRNPUL1 (heterogeneous nuclear ribonucleoprotein U like 1)
- HYOU1 (hypoxia up-regulated 1)
- ILF2 (interleukin enhancer binding factor 2)
- ITGA5 (integrin subunit alpha 5)
- ITGA7 (integrin subunit alpha 7)
- KDELR2 (KDEL endoplasmic reticulum protein retention receptor 2)
- KHSRP (KH-type splicing regulatory protein)
- LASP1 (LIM and SH3 protein 1)
- LMAN2 (lectin, mannose binding 2)
- LRRC59 (leucine rich repeat containing 59)
- MORF4L2 (mortality factor 4 like 2)
- MPDU1 (mannose-P-dolichol utilization defect 1)
- MRPL9 (mitochondrial ribosomal protein L9)
- MSN (moesin)
- NDRG4 (NDRG family member 4)
- NPM1 (nucleophosmin 1)
- P4HB (prolyl 4-hydroxylase subunit beta)
- PA2G4 (proliferation-associated 2G4)
- PDIA3 (protein disulfide isomerase family A member 3)
- PDIA4 (protein disulfide isomerase family A member 4)
- PDIA6 (protein disulfide isomerase family A member 6)
- PES1 (pescadillo ribosomal biogenesis factor 1)
- PFN1 (profilin 1)
- PLOD3 (procollagen-lysine,2-oxoglutarate 5-dioxygenase 3)
- PRDM4 (PR/SET domain 4)
- PRMT5 (protein arginine methyltransferase 5)
- RAB1B (RAB1B, member RAS oncogene family)
- RAN (RAN, member RAS oncogene family)
- RBM15B (RNA binding motif protein 15B)
- RBM8A (RNA binding motif protein 8A)
- RCC2 (regulator of chromosome condensation 2)
- RCN1 (reticulocalbin 1)
- RPL12 (ribosomal protein L12)
- RPL14 (ribosomal protein L14)
- RPLP0 (ribosomal protein lateral stalk subunit P0)
- RPN1 (ribophorin I)
- RPN2 (ribophorin II)
- RPS18 (ribosomal protein S18)
- SAE1 (SUMO1 activating enzyme subunit 1)
- SEC61A1 (SEC61 translocon subunit alpha 1)
- SF3A1 (splicing factor 3a subunit 1)
- SH3BP4 (SH3 domain binding protein 4)
- SHC1 (SHC adaptor protein 1)
- SIGMAR1 (sigma receptor chaperone 1)
- SLC4A1 (solute carrier family 4 member 1 (Diego blood group))
- SLC4A3 (solute carrier family 4 member 3)
- SLC71A2 (solute carrier family 71 member 2)
- SMIM15 (small integral membrane protein 15)
- SNX9 (sorting nexin 9)
- SRSF9 (serine and arginine rich splicing factor 9)
- SSRP1 (structure specific recognition protein 1)
- STIP1 (stress induced phosphoprotein 1)
- STT3A (STT3 oligosaccharyltransferase complex catalytic subunit A)
- TARS1 (threonyl-tRNA synthetase 1)
- TMED9 (transmembrane p24 trafficking protein 9)
- TMEM50A (transmembrane protein 50A)
- TMSB10 (thymosin beta 10)
- TPM4 (tropomyosin 4)
- TRAM1 (translocation associated membrane protein 1)
- TUBA1B (tubulin alpha 1b)
- TUBB (tubulin beta class I)
- TUBB6 (tubulin beta 6 class V)
- TXNDC5 (thioredoxin domain containing 5)
- UBE2I (ubiquitin conjugating enzyme E2 I)
- UNC45A (unc-45 myosin chaperone A)
- VAT1 (vesicle amine transport 1)
- VIM (vimentin)
- WDR1 (WD repeat domain 1)
- WT1 (WT1 transcription factor)
- YWHAQ (tyrosine 3-monooxygenase/tryptophan 5-monooxygenase activation protein theta)
